# congenital hemolytic anemia

Organism: Xenopus tropicalis
Source: Alliance of Genome Resources disease annotations
Evidence codes: IEA electronic annotation

Hemolytic anemia due to various intrinsic defects of the erythrocyte.

Associated genes (9):
- hbg2 (hemoglobin subunit gamma 2): implicated via orthology, IEA based on HBB (Hsa)
- hbe1.2 (hemoglobin subunit epsilon gene 2): implicated via orthology, IEA based on HBB (Hsa)
- LOC101735171 (hemoglobin subunit beta-2): implicated via orthology, IEA based on HBB (Hsa)
- slc4a1 (solute carrier family 4 member 1 (Diego blood group)): implicated via orthology, IEA based on SLC4A1 (Hsa)
- hbe1 (hemoglobin subunit epsilon 1): implicated via orthology, IEA based on HBB (Hsa)
- gsr (glutathione reductase): marker via orthology, IEA based on GSR (Hsa)
- gpi (glucose-6-phosphate isomerase): implicated via orthology, IEA based on GPI (Hsa)
- rhd (Rh blood group D antigen): implicated via orthology, IEA based on RHCE (Hsa)
- XB5745823 (uncharacterized XB5745823): implicated via orthology, IEA based on HBB (Hsa)

Further genes annotated to more specific terms (125):
- add2 (adducin 2)
- ak1 (adenylate kinase 1)
- alad (aminolevulinate dehydratase)
- alb (albumin)
- ammecr1 (AMMECR nuclear protein 1)
- ank1 (ankyrin 1)
- apob (apolipoprotein B)
- apoe (apolipoprotein E)
- atp11c (ATPase, class VI, type 11C)
- atrx (ATRX chromatin remodeler)
- azgp1 (provisional) (alpha-2-glycoprotein 1, zinc-binding (provisional))
- bcl11a (BCL11A, BAF complex component)
- c3 (complement C3)
- cd36 (CD36 molecule (CD36 blood group))
- cd36l (CD36 molecule (thrombospondin receptor)-like)
- cd40lg (CD40 ligand (TNF superfamily, member 5, hyper-IgM syndrome))
- cdan1 (codanin 1)
- cdin1 (CDAN1 interacting nuclease 1)
- cfb (complement factor B)
- col1a1 (collagen, type I, alpha 1)
- cttn (cortactin)
- cyb5a (cytochrome b5 type A (microsomal))
- cyb5r2 (cytochrome b5 reductase 2)
- cyb5r3 (cytochrome b5 reductase 3)
- diaph3 (diaphanous related formin 3)
- epb41 (erythrocyte membrane protein band 4.1)
- epb42 (Erythrocyte Membrane Protein Band 4.2)
- ephb4 (EPH receptor B4)
- f2 (coagulation factor II, thrombin)
- f3 (coagulation factor III (thromboplastin, tissue factor))
- g6pd (glucose-6-phosphate dehydrogenase)
- gata1 (GATA binding protein 1)
- gch1 (GTP cyclohydrolase 1)
- gclc (glutamate-cysteine ligase, catalytic subunit)
- gh2 (growth hormone 2)
- gpx1 (glutathione peroxidase 1)
- gss (glutathione synthetase)
- gstm1 (glutathione S-transferase mu 1)
- gstt1 (glutathione S-transferase theta 1)
- hamp (hepcidin 1)
- hba1 (hemoglobin subunit alpha 1)
- hbg1 (hemoglobin subunit gamma 1)
- hbs1l (HBS1 like translational GTPase)
- hk1 (hexokinase 1)
- hmbs (hydroxymethylbilane synthase)
- hmox1 (heme oxygenase 1)
- ifng (interferon gamma)
- il10 (interleukin 10)
- il1b (interleukin 1 beta)
- il6 (interleukin 6)
- ins (insulin)
- kcnn4 (potassium channel, calcium activated intermediate/small conductance subfamily N alpha, member 4)
- kif23 (kinesin family member 23)
- lbr (lamin B receptor)
- LOC100490728 (major histocompatibility complex class I-related gene protein-like)
- LOC100491968 (complement C3)
- LOC100492134 (complement C3)
- LOC100492966 (A.superbus venom factor 1)
- LOC100495918 (C-type natriuretic peptide 1)
- LOC100497762 (complement C3)
- LOC100497914 (complement C3)
- LOC101734099 (complement C3)
- LOC101734132 (Krueppel-like factor 1)
- LOC105946938 (interleukin-1 beta-like)
- LOC108646250 (complement C3)
- lpin2 (lipin 2)
- man2a1 (mannosidase, alpha, class 2A, member 1)
- mbl2 (mannose binding lectin 2)
- mdfic (MyoD family inhibitor domain containing)
- mhc1-uaa (major histocompatibility complex, class I, UA alpha chain)
- mhc1-uba1.2 (major histocompatibility complex, class 1, UB alpha chain, subfamily 1, member 2)
- mhc1-uba12 (major histocompatibility complex, class 1, UB alpha chain, subfamily 12)
- mhc1-uba13 (major histocompatibility complex, class 1, UB alpha chain, subfamily 13, member 1)
- mhc1-uba13.2 (major histocompatibility complex, class 1, UB alpha chain, subfamily 13, member 2)
- mhc1-uba13.3 (major histocompatibility complex, class 1, UB alpha chain, subfamily 13, member 3)
- mhc1-uba13.4 (major histocompatibility complex, class 1, UB alpha chain, subfamily 13, member 4)
- mhc1-uba14 (major histocompatibility complex, class 1, UB alpha chain, subfamily 14)
- mhc1-uba15 (major histocompatibility complex, class 1, UB alpha chain, subfamily 15)
- mhc1-uba16 (major histocompatibility complex, class 1, UB alpha chain, subfamily 16, member 1)
- mhc1-uba16.2 (major histocompatibility complex, class 1, UB alpha chain, subfamily 16 member 2)
- mhc1-uba16.3 (major histocompatibility complex, class 1, UB alpha chain, subfamily 16, member 3)
- mhc1-uba2.2 (major histocompatibility complex, class 1, UB alpha chain, subfamily 2, member 2)
- mhc1-uba4 (major histocompatibility complex, class 1, UB alpha chain, subfamily 4)
- mhc1-uba5 (major histocompatibility complex, class 1, UB alpha chain, subfamily 5)
- mhc1-uba6 (major histocompatibility complex, class 1, UB alpha chain, subfamily 6, member 1)
- mhc1-uba7.2 (major histocompatibility complex, class 1, UB alpha chain, subfamily 7, member 2)
- mhc1-uba7.3 (major histocompatibility complex, class 1, UB alpha chain, subfamily 7, member 3)
- mhc1-uba7.4 (major histocompatibility complex, class 1, UB alpha chain, subfamily 7, member 4)
- mhc1-uba7.5 (major histocompatibility complex, class 1, UB alpha chain, subfamily 7, member 5)
- mhc1-uba7.6 (major histocompatibility complex, class 1, UB alpha chain, subfamily 7, member 6)
- mhc1-uca (major histocompatibility complex, class 1, UC alpha chain)
- mhc1-uda (major histocompatibility complex, class 1, UD alpha chain)
- mhc2-dab (major histocompatibility complex, class II, DA beta)
- mr1l (major histocompatibility complex, class I-related like)
- mthfr (methylenetetrahydrofolate reductase (NAD(P)H))
- nos3 (nitric oxide synthase 3)
- nt5c3a (5'-nucleotidase, cytosolic IIIA)
- pecam1 (platelet and endothelial cell adhesion molecule 1)
- piezo1 (piezo-type mechanosensitive ion channel component 1)
- piezo2 (piezo-type mechanosensitive ion channel component 2)
- pklr (pyruvate kinase L/R)
- pon2 (paraoxonase 2)
- ppp1r15b (protein phosphatase 1 regulatory subunit 15B)
- racgap1 (Rac GTPase activating protein 1)
- rhag (Rh associated glycoprotein)
- sec23a (Sec23 homolog A, COPII coat complex component)
- sec23b (Sec23 homolog B, COPII coat complex component)
- sftpa (surfactant, pulmonary-associated protein A)
- slc4a10 (solute carrier family 4, sodium bicarbonate transporter, member 10)
- slc4a11 (solute carrier family 4 member 11)
- slc4a2 (solute carrier family 4 (anion exchanger), member 2)
- slc4a3 (solute carrier family 4 (anion exchanger), member 3)
- slc4a4 (solute carrier family 4 member 4)
- slc4a5 (solute carrier family 4 member 5)
- slc4a7 (solute carrier family 4, sodium bicarbonate cotransporter, member 7)
- slc4a8 (solute carrier family 4, sodium bicarbonate cotransporter, member 8)
- slc4a9 (solute carrier family 4 member 9)
- sptb (spectrin beta, erythrocytic)
- tert (telomerase reverse transcriptase)
- tgfb1 (transforming growth factor beta 1)
- tm7sf2 (transmembrane 7 superfamily member 2)
- tnf (tumor necrosis factor)
- tpi1 (triosephosphate isomerase 1)
- vegfa (vascular endothelial growth factor A)
- vegfb (vascular endothelial growth factor B)

Identifier: DOID:589
Synonyms: ANEMIA, NEONATAL HEMOLYTIC, FATAL AND NEAR-FATAL; congenital hemolytic anaemia; congenital hemolytic anemias; FAMILIAL HEMOLYTIC ANEMIA; hereditary hemolytic anaemia; Hereditary Hemolytic Anemia
Parent terms: is a physical disorder; is a hemolytic anemia
Child terms with annotated genes: overhydrated hereditary stomatocytosis (1); dehydrated hereditary stomatocytosis (3); X-linked congenital hemolytic anemia (1); hereditary spherocytosis (15); congenital dyserythropoietic anemia (10); hereditary elliptocytosis (4); hemoglobinopathy (95); congenital nonspherocytic hemolytic anemia (17); glucosephosphate dehydrogenase deficiency (5)
